# abnormal penile erection

Organism: Mus musculus
Source: Mouse Genome Informatics, Mammalian Phenotype annotations of single-gene genotypes

altered ability to achieve a rigid state of the penis obtained in the condition in which the erectile tissue is filled with blood

Genes whose perturbation gives this phenotype (5):
- Ada (adenosine deaminase): Ada<tm1Mw>/Ada<tm1Mw> PMID:18340377
- Adora2b (adenosine A2b receptor): Adora2b<tm1Dgen>/Adora2b<tm1Dgen> PMID:18340377
- Immp2l (IMP2 inner mitochondrial membrane peptidase-like (S. cerevisiae)): Immp2l<Tg(Tyr)979Ove>/Immp2l<Tg(Tyr)979Ove> PMID:18094351
- Nos3 (nitric oxide synthase 3, endothelial cell): Nos3<tm1Plh>/Nos3<tm1Plh> PMID:11904450
- Prkg1 (protein kinase, cGMP-dependent, type I): Prkg1<tm1Hfm>/Prkg1<tm1Hfm> PMID:10688876

Further genes annotated to more specific terms (11):
- Otc (ornithine transcarbamylase)
- Usp14 (ubiquitin specific peptidase 14)
- Hmga2 (high mobility group AT-hook 2)
- Serpinc1 (serine (or cysteine) peptidase inhibitor, clade C (antithrombin), member 1)
- Bmal1 (basic helix-loop-helix ARNT like 1)
- Sptbn4 (spectrin beta, non-erythrocytic 4)
- Chy6
- Stam (signal transducing adaptor molecule (SH3 domain and ITAM motif) 1)
- Atp7a (ATPase, copper transporting, alpha polypeptide)
- Ggt1 (gamma-glutamyltransferase 1)
- Adamtsl2 (ADAMTS-like 2)

Identifier: MP:0001379
Parent terms: is a abnormal male reproductive system physiology; is a abnormal copulation physiology
Child terms with annotated genes: priapism (11); impotence (1)
